negative regulation of protein targeting to mitochondrion (GO:1903215)
Homo sapiens, miEAA, GO Annotations indirect mature

microRNAs (140):
hsa-miR-3606-5p, hsa-miR-4428, hsa-miR-18a-3p, hsa-miR-6878-3p, hsa-miR-1200, hsa-miR-3674, hsa-miR-4757-5p, hsa-miR-495-3p, hsa-miR-153-5p, hsa-miR-4490, hsa-miR-4460, hsa-miR-3189-3p, hsa-miR-548ax, hsa-miR-8068, hsa-miR-4789-3p, hsa-miR-16-5p, hsa-miR-133a-5p, hsa-miR-548ah-3p, hsa-miR-5585-5p, hsa-miR-8084, hsa-miR-7-1-3p, hsa-miR-335-5p, hsa-miR-96-5p, hsa-miR-6875-3p, hsa-miR-370-3p,
hsa-miR-424-5p, hsa-miR-188-3p, hsa-miR-30b-5p, hsa-miR-6734-3p, hsa-miR-548ae-3p, hsa-miR-6832-5p, hsa-miR-7-2-3p, hsa-miR-5582-3p, hsa-miR-5006-5p, hsa-miR-548av-3p, hsa-miR-921, hsa-miR-625-3p, hsa-miR-3121-5p, hsa-miR-26a-5p, hsa-miR-205-5p, hsa-miR-483-3p, hsa-miR-548aj-3p, hsa-miR-4516, hsa-miR-497-5p, hsa-miR-646, hsa-miR-3148, hsa-miR-548x-3p, hsa-miR-4274, hsa-miR-873-5p, hsa-miR-4793-5p,
hsa-miR-1266-3p, hsa-miR-6072, hsa-miR-3972, hsa-miR-3941, hsa-miR-192-5p, hsa-miR-4301, hsa-miR-6131, hsa-miR-376a-2-5p, hsa-miR-544b, hsa-miR-488-3p, hsa-miR-6830-3p, hsa-miR-4434, hsa-miR-466, hsa-miR-8060, hsa-miR-1250-3p, hsa-miR-545-5p, hsa-miR-200b-3p, hsa-miR-429, hsa-miR-3925-5p, hsa-miR-6838-5p, hsa-miR-3123, hsa-miR-4803, hsa-miR-511-5p, hsa-miR-590-3p, hsa-miR-548aq-3p,
hsa-miR-181a-5p, hsa-miR-4668-5p, hsa-let-7c-3p, hsa-miR-3692-5p, hsa-miR-582-3p, hsa-miR-7151-5p, hsa-miR-548g-3p, hsa-miR-3667-3p, hsa-miR-582-5p, hsa-miR-15b-5p, hsa-miR-548am-3p, hsa-miR-15a-5p, hsa-miR-181b-5p, hsa-miR-122b-5p, hsa-miR-215-5p, hsa-miR-4704-3p, hsa-miR-183-5p, hsa-miR-4727-3p, hsa-miR-30a-5p, hsa-miR-30e-5p, hsa-miR-548ao-5p, hsa-miR-30c-5p, hsa-miR-3670, hsa-miR-6507-5p, hsa-miR-8080,
hsa-miR-4643, hsa-miR-653-5p, hsa-miR-145-5p, hsa-miR-6744-3p, hsa-miR-181c-5p, hsa-miR-5193, hsa-miR-212-5p, hsa-miR-5703, hsa-miR-4776-3p, hsa-miR-30d-5p, hsa-miR-4703-5p, hsa-miR-1-3p, hsa-miR-181d-5p, hsa-miR-3942-5p, hsa-miR-1260a, hsa-miR-3156-3p, hsa-miR-452-5p, hsa-miR-200c-3p, hsa-miR-6818-3p, hsa-miR-7161-5p, hsa-miR-6891-3p, hsa-miR-4781-3p, hsa-miR-5688, hsa-miR-3935, hsa-miR-4446-5p,
hsa-miR-1202, hsa-miR-548j-3p, hsa-miR-6893-3p, hsa-miR-1253, hsa-miR-369-3p, hsa-miR-502-5p, hsa-miR-195-5p, hsa-miR-4324, hsa-miR-34a-3p, hsa-miR-4672, hsa-miR-548u, hsa-miR-1260b, hsa-miR-138-5p, hsa-miR-1976, hsa-miR-570-3p
